Organism: Homo sapiens
Source: Gene Ontology annotations
Aspect: biological process
Evidence codes: IBA biological aspect of ancestor; IC inferred by curator; IDA direct assay; IEA electronic annotation; IEP expression pattern; IMP mutant phenotype; ISS sequence or structural similarity; TAS traceable author statement

Genes annotated directly (19):
- WNT7A (Wnt family member 7A): involved in, IDA PMID:17202865
- AGRN (agrin): involved in, IDA PMID:26290588
- HMGA2 (high mobility group AT-hook 2): involved in, IDA PMID:21484705
- CCN3 (cellular communication network factor 3): involved in, IMP PMID:21871891; IBA
- SOX9 (SRY-box transcription factor 9): involved in, ISS; IBA; IEA
- WNT2B (Wnt family member 2B): involved in, IEP PMID:15135146
- DAG1 (dystroglycan 1): involved in, IC PMID:26290588
- RUNX1 (RUNX family transcription factor 1): involved in, IBA
- COL2A1 (collagen type II alpha 1 chain): involved in, IMP PMID:7829510
- RUNX2 (RUNX family transcription factor 2): involved in, IBA
- RUNX3 (RUNX family transcription factor 3): involved in, IBA
- AMELX (amelogenin X-linked): involved in, ISS PMID:1734713
- SLC39A14 (solute carrier family 39 member 14): acts upstream of, ISS
- SNX19 (sorting nexin 19): involved in, IMP PMID:19877062; IEA
- WNT5B (Wnt family member 5B): involved in, IEP PMID:15135146
- WNT10B (Wnt family member 10B): involved in, IEP PMID:15135146
- BMP2 (bone morphogenetic protein 2): involved in, IDA PMID:16194878
- TGFB1 (transforming growth factor beta 1): involved in, IDA PMID:15040835
- FGFR3 (fibroblast growth factor receptor 3): involved in, TAS PMID:15748888

Genes annotated directly: involved in, IEA (9):
- ADAMTS12 (ADAM metallopeptidase with thrombospondin type 1 motif 12)
- ADAMTS7 (ADAM metallopeptidase with thrombospondin type 1 motif 7)
- BMPR1A (bone morphogenetic protein receptor type 1A)
- BMPR1B (bone morphogenetic protein receptor type 1B)
- COL3A1 (collagen type III alpha 1 chain)
- MUSTN1 (musculoskeletal, embryonic nuclear protein 1)
- NPR2 (natriuretic peptide receptor 2)
- RB1 (RB transcriptional corepressor 1)
- TGFBI (transforming growth factor beta induced)

Genes annotated directly: involved in, ISS; IEA (5):
BMP4, CREB3L2, NFIB, OSR1, SLC26A2

Genes annotated directly: involved in, ISS (7):
- GPLD1 (glycosylphosphatidylinositol specific phospholipase D1)
- SOX6 (SRY-box transcription factor 6)
- SOX5 (SRY-box transcription factor 5)
- IHH (Indian hedgehog signaling molecule)
- OSR2 (odd-skipped related transciption factor 2)
- MEF2C (myocyte enhancer factor 2C)
- SCX (scleraxis bHLH transcription factor)

Shown not to apply (1):
- HES5 (hes family bHLH transcription factor 5): involved in, ISS

Further genes annotated to more specific terms (9):
TSKU NPPC EIF2AK3 SULF2 RARG BMPR2 SULF1 ATF2 CTDSPL2

GO term: chondrocyte differentiation
The process in which a chondroblast acquires specialized structural and/or functional features of a chondrocyte. A chondrocyte is a polymorphic cell that forms cartilage.
Identifier: GO:0002062
Parent terms: is a cell differentiation; part of cartilage development
Child terms with annotated genes: chondrocyte development (9); chondrocyte differentiation involved in endochondral bone morphogenesis (6)
